Organism: Homo sapiens
Source: Harmonizome dataset COMPARTMENTS Curated Protein Localization Evidence Scores
Set type: cellular component
Association: protein-cellular component associations by integrating evidence from manual literature curation
Measurement: association by literature curation

Genes (365):
ABL1, SEPTIN7, SPTBN5, SPTBN4, SPTBN2, SEPTIN9, MYO3A, ARPC1A, DMTN, TNNI3, TNNI2, PEAK1, LPXN, MAEA, CD2AP, MYO9B, VIL1, ABL2, HNRNPK, ANLN, ARHGAP6, FYB1, SH3PXD2A, ACTC1, ACTA1,
KLHL2, DAPK1, IFIT5, CLIC4, CLIC5, TNNT2, TNNT3, ACTR2, ACTR3, MYL7, FBLIM1, PTK2, DBN1, MYLK, CORO2B, MYO1A, LUZP6, MYO1C, RAC3, MYO1E, MYO9A, TLN2, TPM4, LIMA1, BIN2,
SVIL, C10orf90, CNN2, PGM5, SNAP25, PXN, RIGI, CORO1A, LANCL2, FSCN1, TPM3, MYO1F, MYH10, MYH9, ACTA2, SLC2A1, MYH2, NEBL, TRIOBP, AMOT, CDC42BPB, CDC42BPA, DCTN2, MYO18B, MYO18A,
ARPC5, MARK2, TNNC1, MYH8, TNNT1, MYH7, MYH6, SRCIN1, MYH1, EZR, LLGL1, ABLIM1, ABLIM3, ABLIM2, TNNC2, ARPC2, ARPC3, MYO6, MYH13, CATIP, TTC17, SEPTIN11, DENND2A, GAS2L3, DST,
SNCA, MTSS1, DAAM1, ZYX, MYH3, TPM1, ACTL7B, LSP1, MYL6B, MYOT, FSCN3, FSCN2, CTDP1, ESPN, ZNF185, MYOM1, CORO1B, BFSP1, MAD1L1, TARS1, ALDOA, SPTAN1, PARVA, MYO1B, SEPTIN12,
CAPN2, TPM2, PALLD, CAPG, DBNL, GAS2, MYH4, MYH14, HAP1, NEB, AMPH, ZNF74, SH3PXD2B, ZNF174, AHNAK, PDLIM5, IQGAP2, PDLIM7, PDLIM2, IQGAP1, CROCC, KALRN, RHOQ, H1-0, BMF,
CDH1, FGD4, RAI14, MYL11, SEPTIN2, DSTN, VASP, WASF1, KPTN, GSN, WASF2, WASL, SLC16A3, TTN, ADD1, ADD2, EPB41, APC2, AIF1L, LASP1, WIPF1, NIBAN2, MYBPC3, MPRIP, MYH11,
CDC42EP3, TWF1, ACTR1A, ACTR1B, NCOA5, TAF5, KLHL27, WASHC3, APOB, PHC3, RPA1, NHERF1, VCAM1, CDC42EP1, CAPZB, CDC42EP4, PLEKHH2, ACTN2, SPTA1, KLHL17, NCAPG, LCP1, ERAL1, FERMT3, SPTBN1,
MARCKS, FHL2, CAPZA2, KIF9, STK38L, CAPZA1, ADAM8, NPFFR2, CTTNBP2NL, APBB3, NFATC2, RTRAF, DYNLL2, SYNPO2, SCNN1D, SYNPO, BIN1, DCTN3, VILL, NOTCH3, NMT1, KNTC1, AVIL, MYADM, MYL3,
SORBS1, DPYSL3, GYS2, LRIF1, MYL2, SPTB, STAG2, NFE2, WAS, MYL9, PSMB3, INTS6, MYL1, MYL6, SMTN, MYL5, PPP1R12A, SORBS2, FLNB, CALD1, PPP1R12B, KLHL20, EPB41L2, ADAM17, CASK,
USH1G, MYO5A, CARMIL1, RCSD1, CORO1C, MYO16, MYO7B, FLNA, CORO6, MYO1G, ABRA, MYO3B, MYO5B, MYO5C, MYBPC1, MYH15, MYL4, MYH7B, MYO1D, MYBPH, TRPV4, MYO19, MYBPC2, CORO2A, MYO1H,
HAX1, MYO15A, MYO10, MYOM2, JUP, FKBP15, CAPZA3, FHOD3, CRYAB, SH2B2, FGR, DCTN4, DCTN6, VPS16, AIF1, STX1A, MYLK3, TRIM32, MYO15B, SHROOM1, SHROOM2, FERMT2, SHROOM4, CARMIL2, ARC,
TMOD4, SCNN1A, TMOD3, DCTN1, ACTN4, VCL, ARHGAP32, ARHGAP35, MYOZ2, BIN3, NF2, CGN, MICALL2, VPS18, MYL12A, MYL12B, PDLIM3, TNNI1, WHRN, MST1R, SPECC1L, CAP1, GABARAP, TLN1, FERMT1,
CIT, KAT2B, MYRIP, OPHN1, MSRB1, CTNNAL1, FMN1, PSTPIP1, MYOZ1, PPP1R9A, PPP1R9B, PKNOX2, CTNNA3, CTNNA2, TFPT, CTNNA1, MLPH, HDAC4, GAS7, FHL3, KNCN, RAB22A, RFLNB, RAB5A, LURAP1,
CFL1, ACTR10, ANKRD26, HSPB7, VANGL2, COBL, ACTG1, MED28, ENAH, PTPN12, RINL, MYO7A, STK17B, CFL2, CGNL1

Gene set: actin cytoskeleton
The part of the cytoskeleton (the internal framework of a cell) composed of actin and associated proteins. Includes actin cytoskeleton-associated complexes. (Gene Ontology, GO_0015629)
